Disease: Abnormality of the acetabulum
Species: Homo sapiens
Database: DisGeNET, all sources
UMLS: C4021739
Class: Anatomical Abnormality

Score 0.1 to 0.3 (7):
- HYAL1 (hyaluronidase 1)
- PTH1R (parathyroid hormone 1 receptor)
- LZTR1 (leucine zipper like post translational regulator 1)
- TRIP11 (thyroid hormone receptor interactor 11)
- KIAA0586 (KIAA0586)
- ROGDI (rogdi atypical leucine zipper)
- CSPP1 (centrosome and spindle pole associated protein 1)
